Organism: Canis lupus familiaris
Source: Gene Ontology annotations
Aspect: biological process
Evidence codes: IEA electronic annotation; ISS sequence or structural similarity

Genes annotated directly (1):
- DSG1 (desmoglein 1): involved in, IEA; ISS

Genes annotated directly: involved in, IEA (4):
BMP4, SULT2B1, KDF1, SFRP4

Further genes annotated to more specific terms (12):
COPS3, CYP27B1, DSP, MACROH2A1, MACROH2A2, MED1, NUMA1, PKP1, PRKCH, TRIM16, VDR, ZBED2

GO term: positive regulation of epidermal cell differentiation
Any process that activates or increases the frequency, rate or extent of epidermal cell differentiation.
Identifier: GO:0045606
Synonyms: up regulation of epidermal cell differentiation; up-regulation of epidermal cell differentiation; upregulation of epidermal cell differentiation
Parent terms: is a positive regulation of epithelial cell differentiation; is a regulation of epidermal cell differentiation; is a positive regulation of epidermis development
Regulates: positively regulates epidermal cell differentiation
Child terms with annotated genes: positive regulation of keratinocyte differentiation (13)
